iModulon: QscR-2 iModulon
Species: Pseudomonas aeruginosa PAO1
Database: iModulonDB, dataset precise411
Regulator: QscR
Function: Phenazine/Pyocyanin biosynthesis
Category: Biosynthetic Gene Cluster
Overlap with the known regulon: precision 67%, recall 67%
Method: independent component analysis of an RNA expression compendium
Expression variance explained: 2.70%

Member genes:
- phzA2 (PA1899): phenazine biosynthesis protein PhzA [Function unknown]
- phzB2 (PA1900): phenazine biosynthesis protein PhzB [Function unknown]
- phzC2 (PA1901): phenazine biosynthesis protein PhzC [Amino acid transport and metabolism]
- phzD2 (PA1902): phenazine biosynthesis protein PhzD [Secondary metabolites biosynthesis, transport, and catabolism]
- phzE2 (PA1903): phenazine biosynthesis protein PhzE [Amino acid transport and metabolism]
- phzF2 (PA1904): trans-2,3-dihydro-3-hydroxyanthranilate isomerase [Function unknown]
- phzG2 (PA1905): pyridoxamine 5'-phosphate oxidase [Coenzyme transport and metabolism]
- PA2069: carbamoyl transferase [Post-translational modification, protein turnover,and chaperones]
- PA3336: major facilitator superfamily transporter [Amino acid transport and metabolism]
- lecB (PA3361): fucose-binding lectin PA-IIL [Function unknown]
- lasB (PA3724): elastase LasB [Amino acid transport and metabolism]
- opmD (PA4208): hypothetical protein [Cell wall/membrane/envelope biogenesis]
- phzM (PA4209): phenazine-specific methyltransferase [Translation, ribosomal structure and biogenesis]
- phzA1 (PA4210): phenazine biosynthesis protein [Function unknown]
- phzB1 (PA4211): phenazine biosynthesis protein [Function unknown]
- phzC1 (PA4212): phenazine biosynthesis protein PhzC [Amino acid transport and metabolism]
- phzD1 (PA4213): phenazine biosynthesis protein PhzD [Secondary metabolites biosynthesis, transport, and catabolism]
- phzE1 (PA4214): phenazine biosynthesis protein PhzE [Amino acid transport and metabolism]
- phzF1 (PA4215): trans-2,3-dihydro-3-hydroxyanthranilate isomerase [Function unknown]
- phzG1 (PA4216): pyridoxamine 5'-phosphate oxidase [Coenzyme transport and metabolism]
- phzS (PA4217): hypothetical protein [Energy production and conversion]
